microRNA set: AARS
Species: Homo sapiens
Database: miEAA, miRTarBase mature

microRNAs (9):
hsa-miR-324-5p, hsa-miR-331-3p, hsa-miR-744-5p, hsa-miR-484, hsa-miR-193b-3p, hsa-miR-296-3p, hsa-miR-124-3p, hsa-miR-766-3p, hsa-miR-615-3p
